# endopeptidase activity (GO:0004175)

Organism: Mus musculus
Source: miEAA, GO Annotations indirect mature

microRNAs (132):
- mmu-let-7b-5p
- mmu-miR-10a-5p
- mmu-miR-10b-5p
- mmu-miR-1187
- mmu-miR-1192
- mmu-miR-1195
- mmu-miR-1198-5p
- mmu-miR-1199-5p
- mmu-miR-124-3p
- mmu-miR-125a-3p
- mmu-miR-129-1-3p
- mmu-miR-129-2-3p
- mmu-miR-129-5p
- mmu-miR-132-3p
- mmu-miR-136-5p
- mmu-miR-149-5p
- mmu-miR-15a-5p
- mmu-miR-17-5p
- mmu-miR-181a-5p
- mmu-miR-181b-5p
- mmu-miR-181c-5p
- mmu-miR-181d-5p
- mmu-miR-186-5p
- mmu-miR-1894-5p
- mmu-miR-1896
- mmu-miR-190a-5p
- mmu-miR-195a-5p
- mmu-miR-19b-3p
- mmu-miR-1b-5p
- mmu-miR-204-5p
- mmu-miR-211-5p
- mmu-miR-212-3p
- mmu-miR-21a-5p
- mmu-miR-24-3p
- mmu-miR-26a-5p
- mmu-miR-297a-5p
- mmu-miR-297b-3p
- mmu-miR-297b-5p
- mmu-miR-297c-5p
- mmu-miR-298-5p
- mmu-miR-29a-3p
- mmu-miR-29b-3p
- mmu-miR-29c-3p
- mmu-miR-301b-3p
- mmu-miR-3064-5p
- mmu-miR-3065-5p
- mmu-miR-3074-2-3p
- mmu-miR-3082-5p
- mmu-miR-3085-3p
- mmu-miR-3087-3p
- mmu-miR-3089-5p
- mmu-miR-3092-3p
- mmu-miR-3094-5p
- mmu-miR-3095-5p
- mmu-miR-30e-5p
- mmu-miR-3103-3p
- mmu-miR-3106-5p
- mmu-miR-320-3p
- mmu-miR-324-3p
- mmu-miR-328-3p
- mmu-miR-329-3p
- mmu-miR-335-3p
- mmu-miR-339-3p
- mmu-miR-339-5p
- mmu-miR-340-5p
- mmu-miR-343
- mmu-miR-344d-3p
- mmu-miR-344e-3p
- mmu-miR-3470b
- mmu-miR-3471
- mmu-miR-3473c
- mmu-miR-3473d
- mmu-miR-362-3p
- mmu-miR-362-5p
- mmu-miR-370-3p
- mmu-miR-377-3p
- mmu-miR-381-3p
- mmu-miR-3970
- mmu-miR-3971
- mmu-miR-410-3p
- mmu-miR-425-5p
- mmu-miR-434-3p
- mmu-miR-466a-3p
- mmu-miR-466a-5p
- mmu-miR-466b-3p
- mmu-miR-466c-3p
- mmu-miR-466d-3p
- mmu-miR-466d-5p
- mmu-miR-466e-3p
- mmu-miR-466e-5p
- mmu-miR-466f-3p
- mmu-miR-466i-3p
- mmu-miR-466i-5p
- mmu-miR-466k
- mmu-miR-466l-3p
- mmu-miR-466l-5p
- mmu-miR-466m-3p
- mmu-miR-466n-3p
- mmu-miR-466o-3p
- mmu-miR-466p-3p
- mmu-miR-466p-5p
- mmu-miR-466q
- mmu-miR-467f
- mmu-miR-467g
- mmu-miR-495-3p
- mmu-miR-501-3p
- mmu-miR-503-5p
- mmu-miR-5101
- mmu-miR-511-3p
- mmu-miR-5113
- mmu-miR-5119
- mmu-miR-5125
- mmu-miR-539-3p
- mmu-miR-541-5p
- mmu-miR-543-3p
- mmu-miR-574-5p
- mmu-miR-666-3p
- mmu-miR-669c-3p
- mmu-miR-669f-3p
- mmu-miR-669m-3p
- mmu-miR-672-3p
- mmu-miR-674-5p
- mmu-miR-692
- mmu-miR-706
- mmu-miR-709
- mmu-miR-712-5p
- mmu-miR-743a-3p
- mmu-miR-743b-3p
- mmu-miR-760-3p
- mmu-miR-7b-5p
- mmu-miR-874-3p
- mmu-miR-9-5p
